Organism: Caenorhabditis elegans
Source: WormBase anatomy annotations

Genes expressed here (7):
- ceh-41 (Homeobox domain-containing protein): WBPaper00040986
- elt-6 (Transcription factor elt-6): WBPaper00004833
- egl-18 (Putative transcription factor egl-18): WBPaper00004833
- hcp-3 (Histone H3-like centromeric protein hcp-3): uncertain, WBPaper00005281
- ceh-6 (Homeobox protein ceh-6): WBPaper00040986
- myrf-2 (Myelin regulatory factor homolog 2, N-terminal): WBPaper00040986
- ten-1 (EGF-like domain-containing protein;Teneurin-1;Tox-GHH domain-containing protein): WBPaper00025239

Structure: ABplppapaa
embryonic cell
Identifier: WBbt:0006310
Parent terms: is a embryonic cell
